Mbnl3
Mus musculus, miEAA, NPInter precursor

microRNAs (5):
mmu-mir-100, mmu-mir-125b-1, mmu-mir-125b-2, mmu-mir-214, mmu-mir-27b
